Gene list: Dystonia, Limb
Species: Homo sapiens
Database: Enrichr library DisGeNET
Set type: genes associated with a disease
Resource: https://www.disgenet.org

Genes (25):
- COL6A3 (collagen type VI alpha 3 chain)
- CIZ1 (CDKN1A interacting zinc finger protein 1)
- ANO3 (anoctamin 3)
- PRKRA (protein activator of interferon induced protein kinase EIF2AK2)
- OPA3 (outer mitochondrial membrane lipid metabolism regulator OPA3)
- SLC6A3 (solute carrier family 6 member 3)
- ADAR (adenosine deaminase RNA specific)
- GCH1 (GTP cyclohydrolase 1)
- TOR1A (torsin family 1 member A)
- COL4A1 (collagen type IV alpha 1 chain)
- GNAL (G protein subunit alpha L)
- ARX (aristaless related homeobox)
- SLC18A2 (solute carrier family 18 member A2)
- SLC30A10 (solute carrier family 30 member 10)
- ATP1A3 (ATPase Na+/K+ transporting subunit alpha 3)
- DDC (dopa decarboxylase)
- SERAC1 (serine active site containing 1)
- TH (tyrosine hydroxylase)
- KMT2B (lysine methyltransferase 2B)
- SCP2 (sterol carrier protein 2)
- CYP2D6 (cytochrome P450 family 2 subfamily D member 6 (gene/pseudogene))
- ACTB (actin beta)
- CACNA1B (calcium voltage-gated channel subunit alpha1 B)
- THAP1 (THAP domain containing 1)
- CHRNA4 (cholinergic receptor nicotinic alpha 4 subunit)
